Gene list: MP_MANDIBLE_HYPOPLASIA
Species: Mus musculus
Database: MSigDB 2026.2.Mm, Mammalian Phenotype Ontology
Description: decrease in the number of normal cells in normal arrangement in the mandible, typically resulting in decreased size
Exact source: MP:0000460

Members (34):
Tcof1, Sc5d, Rpgrip1l, Smad2, Mks1, Zfhx4, Foxn3, Cdk10, Nabp2, Eya1, Prdm16, Edn1, Gata3, Dlg1, Ednra, Tnfsf11, Fuz, Acvr2a, Zeb1, Lmna, Ifitm5, Cplane1, Crkl, Egfr, Gpc3,
Gsc, Fgfrl1, Vps25, Prrx1, Baz1b, Tmem67, Gcn1, Itgb1, Asxl1
